Transcription factor: ZNF584 (zinc finger protein 584)
Species: Homo sapiens
Database: ChEA3 tissue library, pancreas
Content: genes co-expressed with the factor in samples of this tissue

Co-expressed genes (300):
PIGB, TAF7L, EXO5, RP11-29H23.5, MRM3, CTD-2124B8.2, ACRV1, ACTR5, RP11-643G16.4, FAM151B, RPS2P32, CORT, ISY1, PPIAL4E, RPSAP18, PARP2, DUS4L, RPSAP5, CENPL, AGGF1P8, ALKBH4, RP1-199J3.5, CHRFAM7A, POLR3F, MRPS10,
ZNF20, RPL23AP30, GRK7, RP11-64K12.1, NDE1P2, TBP, TMEM69, TGM4, TIPIN, RP11-490K7.4, RAD21L1, NKAIN3, RPSAP73, RP11-894J14.5, C1orf146, SUPV3L1, RPL23AP12, AC243756.1, CTD-2666L21.2, RP11-1134I14.2, NR2E1, ECE2, LEKR1, CTD-2501B8.5, TEFM,
RP11-447H19.1, CHRAC1, PNO1, HMGN2P34, ACTG1P17, GOLGA8IP, MYL12BP1, RP11-72B4.2, CERS5, RIOX2, MTFR2, HMGB1P14, CTC-412M14.5, RP5-930J4.5, RPL21P3, MPV17L2, BLACE, RP11-1099M24.8, CES5A, ATP8A2P3, RP11-606M12.1, RP11-15E18.5, CTC-308K20.4, RP13-512J5.1, RPS15AP5,
RPL21P44, RP1-49C23.1, RPL23AP64, CLCA3P, DHX57, STAG3L4, PPIHP1, RP11-80H18.3, DCAF13, FBXO6, TAF9BP1, TEX29, AARSD1, FEN1, RP11-407P15.1, RP1-228P16.7, NUDT13, DAP3, BRCA1, RP3-415N12.1, DCUN1D5, HSPA8P15, RP11-29O13.1, RP11-677O4.4, FRG1FP,
TOP3BP1, RP11-365O16.1, RPS3AP33, TMEM89, AC006335.11, RIOK2, HAUS8, FAAP24, ZNF215, OSER1, RABEPK, CEP164P1, RPL30P13, LA16C-306E5.1, IGBP1P4, C17orf100, OR56A7P, DBIL5P2, CAB39P1, OR4C50P, RP11-1109M24.12, GAPDHP45, RP11-637O19.3, XBP1P1, MECR,
ZNF541, NIFKP1, RPL32P9, HSPD1P10, COX7B2, VN2R3P, UBE3AP2, GOLGA6B, RP11-390P2.2, PSMD7, SPINK6, TATDN1P1, AC009091.1, AADACL3, NPM1P49, PRR19, C1orf105, AC066692.3, RPSAP12, ACTR3BP4, RP11-264F23.1, XXBAC-BPG34I8.3, RPL21P54, BOLA3P4, BPIFB9P,
TMEM187, RP11-745A24.1, CWF19L1, SLC6A13, RBP3, TMPOP1, MYL1, CTF2P, PABPC1P7, AF238380.8, WDR76, IGLVIVOR22-2, RPL36P2, RP11-19P22.6, RP11-1006G14.5, MARK2P15, RP11-244E17.1, RP11-370B6.1, SLC9B1P3, SPATA31C2, RP11-222O23.1, ART1, OR1P1, EEF1AKMT3, WI2-89927D4.1,
YBX1P7, RP11-21I4.2, RP11-143H17.1, GARIN2, AC068287.1, CST8, RP11-822E23.3, OR4C12, MMP27, AC010878.3, OR4A16, MEMO1P1, TMT1AP1, RP11-644F5.17, DEFB105A, IGHVII-74-1, RP11-266I3.8, OR9R1P, CTBP2P1, RP4-560B9.6, OR5BS1, RP11-467I20.5, C11orf91, TIMM21, CHRNA1,
PLSCR2, KRTAP19-9P, USP9YP26, BPIFB2, RP11-646J21.7, NMD3P2, BRWD1P2, EEF1A1P2, RP1-276J11.3, OR10R3P, DUX4L37, RP13-539F13.2, MTCO1P4, FARS2, BNIP3P40, RPL7P41, RP11-571I18.2, RP11-331H13.1, NUDT1, RP11-65B23.3, RP11-162A12.3, TMEM210, FAM86B2, CTD-3145H4.1, CTD-2568A17.1,
RP1-223H12.5, BNIP3P32, SLC25A6P2, ZNF599, RP11-74C1.2, OR13I1P, RP11-6B6.3, ANP32BP2, OR9N1P, RP11-1109M24.7, MED27, HMGN2P7, SYCP2L, XAGE5, RP11-652G5.2, RP11-111F5.6, FBXO43, OR51G1, IFIT6P, CTD-2522E6.4, GH2, PCLAF, ALOXE3, RP11-526I8.2, TMEM177,
CTSLP8, RP11-182I10.2, HMGB3P20, SCGB1D5P, CTC-454I21.3, NDUFA9, LUZP2, RP11-137P24.5, RP11-561O4.1, STEEP1, DUX4L35, RP11-123C21.1, RP11-96K14.1, SUMO1P4, CFAP20, CES5AP1, RP11-686D22.6, FBP2, MTX1, PSMD14, AC005336.5, HTR4, SERPINB11, RP5-1155K23.4, MTCO3P11,
RP11-351I24.3, NUP42, CTD-3105H18.14, BCS1L, HACD1, RP11-762H8.2, RP11-64D22.1, AC138517.4, RNPS1P1, AC108039.3, RP11-753C18.8, FAM216A, ZNF530, PRR13P4, AP000619.5, PCDHGB9P, GJC3, AC002543.2, C8orf44-SGK3, RP11-548K12.6, GABRR1, FKBPL, RP11-810D13.1, CTD-3236F5.1, AC055876.1
